# monoatomic anion transmembrane transport

Organism: Nakaseomyces glabratus CBS 138
Source: Gene Ontology annotations
Aspect: biological process
Evidence codes: IEA electronic annotation

The process in which a monoatomic anion is transported across a membrane. Monatomic anions (also called simple anions) are negatively charged ions consisting of exactly one atom.

Genes annotated directly (2):
- CAGL0C01287g: acts upstream of or within, IEA
- CAGL0J09900g: acts upstream of or within, IEA

Further genes annotated to more specific terms (1):
- CAGL0D04422g

Identifier: GO:0098656
Synonyms: anion transmembrane transport
Parent terms: is a monoatomic anion transport; is a monoatomic ion transmembrane transport
Child terms with annotated genes: fluoride transmembrane transport (1)
